# response to unfolded protein

Organism: Macaca mulatta
Source: Gene Ontology annotations
Aspect: biological process
Evidence codes: IEA electronic annotation

Any process that results in a change in state or activity of a cell or an organism (in terms of movement, secretion, enzyme production, gene expression, etc.) as a result of an unfolded protein stimulus.

Genes annotated directly: involved in, IEA (11):
STT3B DNAJB1 ERP44 HERPUD1 CREBRF DNAJB4 DDIT3 HSPA2 TRAM1 JKAMP DNAJB5

Further genes annotated to more specific terms (56):
NFE2L2, DERL3, TM7SF3, PARP8, RHBDD2, ERO1A, TSLIG1, CREB3, PTPN1, DERL1, AMFR, RTCB, PKM, TBL2, ERN1, EIF2S1, YOD1, WFS1, ATF6B, XBP1, DERL2, HSPA5, RHBDD1, SERP1, TMBIM4,
AATF, OS9, PARP16, ATF4, EIF2AK3, EDEM3, DNAJC10, LOC693438, BAG3, RPAP2, ABCB10, TMTC4, ERLEC1, TMBIM6, ERO1B, ERN2, HSPD1, HERPUD2, HSF1, ATF6, MANF, OPTN, ATF3, QRICH1, SERP2,
EDEM2, RNF7, SIRT1, DNAJC3, CDK5RAP3, HSPB8

Identifier: GO:0006986
Parent terms: is a response to topologically incorrect protein
Child terms with annotated genes: cellular response to unfolded protein (58)
